Organism: Homo sapiens
Source: Harmonizome dataset GO Biological Process Annotations
Set type: biological process
Association: gene-biological process associations from curated gene annotations
Measurement: association by literature curation

Genes (45):
BMP2 WNT1 PGF CITED1 SALL1 PBX1 FGF2 ADAMTS16 GREM1 SHH CTNNB1 NPNT WNT6 SMAD4 SIX1 GZF1 LAMA5 DCHS1 CTNNBIP1 WNT4 PAX2 GLI3 GPC3 FAT4 AGT
CD44 ILK HOXD11 DLG1 PKD2 BCL2 WNT9B FGF8 MYC PTCH1 SOX9 TCF21 GDNF LHX1 HOXA11 PSPN EYA1 PAX8 WT1 BMP4

Gene list: branching involved in ureteric bud morphogenesis
The process in which the branching structure of the ureteric bud is generated and organized. The ureteric bud is an epithelial tube that grows out from the metanephric duct. The bud elongates and branches to give rise to the ureter and kidney collecting tubules. (Gene Ontology, GO_0001658)
Link: http://amigo.geneontology.org/amigo/term/GO:0001658
